# short-rib thoracic dysplasia 19 with or without polydactyly

Organism: Mus musculus
Source: Alliance of Genome Resources disease annotations
Evidence codes: IEA electronic annotation

An asphyxiating thoracic dystrophy that has material basis in compound heterozygous mutation in the IFT81 gene on chromosome 12q24.

Associated genes (1):
- Ift81 (intraflagellar transport 81): implicated via orthology, IEA based on IFT81 (Hsa)

Identifier: DOID:0080295
Synonyms: IFT81-RELATED DISORDERS; short-rib thoracic dysplasia 19 without polydactyly; SRTD19
Parent terms: is a asphyxiating thoracic dystrophy; is a autosomal recessive disease
